Organism: Homo sapiens
Source: Harmonizome dataset Pathway Commons Protein-Protein Interactions
Set type: interacting protein
Association: protein-protein associations from low-throughput or high-throughput protein-protein interaction data
Measurement: association by data aggregation

Genes (11):
H3C15, EED, H3C2, SUZ12, KDM1A, SUV39H1, EZH2, HIC1, H3-3A, UBE2I, SUV39H2

Gene list: PHF19
PHD finger protein 19.  (NCBI Entrez Gene Database, 26147)
Link: http://www.ncbi.nlm.nih.gov/gene/26147
